# detection of cell density

Organism: Bos taurus
Source: Gene Ontology annotations
Aspect: biological process
Evidence codes: IEA electronic annotation

The series of events in which information about the density of cells in a population is received and converted into a molecular signal.

Genes annotated directly (1):
- ATF2 (activating transcription factor 2): involved in, IEA

Further genes annotated to more specific terms (4):
- FAP (fibroblast activation protein alpha)
- LATS2 (large tumor suppressor kinase 2)
- PAK1 (p21 (RAC1) activated kinase 1)
- SMO (smoothened, frizzled class receptor)

Identifier: GO:0060245
Parent terms: is a detection of biotic stimulus
Child terms with annotated genes: contact inhibition (4)
